# muscle-eye-brain disease with bilateral multicystic leucodystrophy

Organism: Homo sapiens
Source: GenCC gene-disease validity submissions

Genes (1):
- DAG1 (dystroglycan 1): supportive (autosomal recessive, Orphanet) PMID:24052401

Identifier: MONDO:0018280
